microRNA: rno-miR-92a-2-5p
Species: Rattus norvegicus
Database: miRDB v6.0
Method: targets predicted by MirTarget, scored from 50 to 100; a score above 80 is most likely real

Predicted targets, score 80 to 90 (57):
Celf5 Bcorl1 Cldn3 Padi2 Tcf7l1 Sgsm2 Cbx7 Zfp703 Tbc1d22b Hnf4a Snph Kif21b Zbtb7a Pld4 Arl8a Bak1 Psme3 Tnrc6a Mylk2 Nog Samd4b Cse1l Syngap1 Sema5a Khdrbs1
Lsm10 Castor2 Wfdc5 Ano1 Hdac11 Atp2a1 Ywhah Atg13 Nosip Mta1 Itpka Nptxr Scube1 Cdca4 F9 Cacna1c Nr2c2ap Zbtb4 Vegfa Vat1 Smarcd1 Capn5 Plekhm1 Atp6v1g2 Shisa7
Hyou1 Serpinb8 Celf2 Rab3a Snrpf Rab5b Slc44a2

Predicted targets, score 90 to 100 (35):
- Rabl2 (RAB, member of RAS oncogene family like 2)
- Mvb12b (multivesicular body subunit 12B)
- Ago1 (argonaute RISC component 1)
- Dnmt3a (DNA methyltransferase 3 alpha)
- Mknk2 (MAPK interacting serine/threonine kinase 2)
- Sorcs2 (sortilin-related VPS10 domain containing receptor 2)
- L1cam (L1 cell adhesion molecule)
- Ints5 (integrator complex subunit 5)
- Dagla (diacylglycerol lipase, alpha)
- Zfp609 (zinc finger protein 609)
- Lrch4 (leucine rich repeats and calponin homology domain containing 4)
- Nav2 (neuron navigator 2)
- Fchsd1 (FCH and double SH3 domains 1)
- Nfasc (neurofascin)
- Rph3al (rabphilin 3A-like (without C2 domains))
- Dnajb5 (DnaJ heat shock protein family (Hsp40) member B5)
- Marchf9 (membrane associated ring-CH-type finger 9)
- Diras1 (DIRAS family GTPase 1)
- Slc6a8 (solute carrier family 6 member 8)
- Lcn2 (lipocalin 2)
- Diaph1 (diaphanous-related formin 1)
- Pbx2 (PBX homeobox 2)
- Ndn (necdin, MAGE family member)
- C8h11orf52 (similar to human chromosome 11 open reading frame 52)
- Fbxo2 (F-box protein 2)
- Rgma (repulsive guidance molecule BMP co-receptor a)
- Foxp4 (forkhead box P4)
- Ryr2 (ryanodine receptor 2)
- Ddx10 (DEAD-box helicase 10)
- Aph1a (aph-1A gamma-secretase subunit)
- Slc26a9 (solute carrier family 26 member 9)
- Miga2 (mitoguardin 2)
- Carm1 (coactivator-associated arginine methyltransferase 1)
- Nacc1 (nucleus accumbens associated 1)
- Sypl2 (synaptophysin-like 2)
